resistance to chemicals: increased (4-nitroquinoline N-oxide)
Saccharomyces cerevisiae S288C, Saccharomyces Genome Database phenotype annotations

Parent terms: is a resistance to chemicals: increased

Genes whose perturbation gives this phenotype (26):
- ADD66 (Add66p): null, classical genetics, mild resistance PMID:17707236
- UMP1 (Ump1p): null, classical genetics, hyperresistant PMID:17707236
- YAP1 (DNA-binding transcription factor YAP1): gain of function, classical genetics PMID:10903515; overexpression, classical genetics PMID:9235926; overexpression, classical genetics PMID:1878996
- RAD5 (DNA helicase RAD5): reduction of function, classical genetics PMID:18617998
- CBS1 (Cbs1p): null, homozygous diploid, competitive growth, increased resistance to genotoxic agent 4-NQO at all inhibitory concentrations tested: IC10 (1.894 μ PMID:34843885
- SEM1 (proteasome regulatory particle lid subunit SEM1): null, classical genetics PMID:19217412
- PRE1 (proteasome core particle subunit beta 4): unspecified, classical genetics, hyper-resistant; increased ribonucleotide reductase activity is required for hyper-resistance as tre PMID:36983519
- PRE9 (proteasome core particle subunit alpha 3): null, classical genetics, hyperresistant PMID:17707236
- YRR1 (Yrr1p): gain of function, classical genetics PMID:23545261; reduction of function, classical genetics PMID:29208650
- IRC25 (Irc25p): null, classical genetics, hyperresistant PMID:17707236
- YRM1 (Yrm1p): reduction of function, classical genetics PMID:11134057
- SRL4 (Srl4p): null, classical genetics PMID:18337697
- MRPL10 (mitochondrial 54S ribosomal protein uL15m MRPL10): overexpression, classical genetics, increased resistance to genotoxic stress induced by treatment with 4-nitroquinoline N-oxide in a str PMID:42263676
- RPT1 (proteasome regulatory particle base subunit RPT1): conditional, classical genetics, permissive temperature (30°C) PMID:19217412
- RNR1 (ribonucleotide-diphosphate reductase subunit RNR1): reduction of function, classical genetics PMID:12581528
- ROX1 (Rox1p): null, classical genetics PMID:16835445
- SAY1 (steryl deacetylase): null, homozygous diploid, competitive growth, increased resistance to genotoxic agent 4-NQO at all inhibitory concentrations tested: IC10 (1.894 μ PMID:34843885
- PDR1 (drug-responsive transcription factor PDR1): gain of function, classical genetics PMID:8861209
- PBA1 (Pba1p): null, classical genetics, mild resistance PMID:17707236
- GIS2 (mRNA-binding translational activator GIS2): null, homozygous diploid, competitive growth, increased resistance to genotoxic agent 4-NQO at all inhibitory concentrations tested: IC10 (1.894 μ PMID:34843885
- MPH1 (3'-5' DNA helicase): overexpression, classical genetics, increased resistance to genotoxic stress induced by treatment with 4-nitroquinoline N-oxide in a str PMID:42263676
- HSM3 (Hsm3p): null, classical genetics PMID:19217412
- RFX1 (Rfx1p): null, classical genetics PMID:16835445
- POC4 (Poc4p): null, classical genetics, hyperresistant PMID:17707236
- AFG3 (AAA family ATPase AFG3): null, homozygous diploid, competitive growth, increased resistance to genotoxic agent 4-NQO at all inhibitory concentrations tested: IC10 (1.894 μ PMID:34843885
- ARG7 (glutamate N-acetyltransferase): null, homozygous diploid, competitive growth, increased resistance to genotoxic agent 4-NQO at all inhibitory concentrations tested: IC10 (1.894 μ PMID:34843885
